Disease: Duane retraction syndrome with congenital deafness
Species: Homo sapiens
Database: GenCC gene-disease validity submissions
Identifier: MONDO:0035337

Genes (1):
- MAFB (MAF bZIP transcription factor B): supportive (autosomal dominant, Orphanet) PMID:27181683
